GO term: L-tryptophan catabolic process
Species: Candida dubliniensis CD36
Database: Gene Ontology annotations
Description: The chemical reactions and pathways resulting in the breakdown of L-tryptophan.
Identifier: GO:0006569
Synonyms: tryptophan breakdown; tryptophan catabolism; tryptophan degradation
Parent terms: is a amino acid catabolic process; is a aromatic amino acid catabolic process; is a indole-containing compound catabolic process; is a proteinogenic amino acid catabolic process
Aspect: biological process
Evidence codes: IEA electronic annotation

Genes annotated directly (2):
- CD36_51480 (dioxygenase): acts upstream of or within, IEA
- CD36_08000 (kynureninase): acts upstream of or within, IEA
